Actinoplanes missouriensis: curated Gene Ontology annotations
Source: UniProt-GOA
Evidence codes: IDA direct assay

carbohydrate phosphorylation (biological process, GO:0046835)
- mak1 (Maltokinase): involved in, IDA PMID:8690081

trehalose biosynthetic process (biological process, GO:0005992)
- mak1: involved in, IDA PMID:12879214
